SG_13 iModulon
Synechococcus elongatus PCC 7942, iModulonDB, dataset elprecise300

Category: single_gene
Method: independent component analysis of an RNA expression compendium
Expression variance explained: 0.21%

Member genes:
- Synpcc7942_0095
- Synpcc7942_0547
- Synpcc7942_0717
- Synpcc7942_0838
- Synpcc7942_1474
- Synpcc7942_1547
- Synpcc7942_1560
- Synpcc7942_B2618
